# Late-Onset Carnitine Palmitoyltransferase II Deficiency

Organism: Homo sapiens
Source: Rat Genome Database disease ontology annotations
Evidence codes: EXP inferred from experiment; IAGP association of genotype and phenotype

Genes annotated directly (1):
- CPT2 (carnitine palmitoyltransferase 2): EXP from CTD; IAGP from ClinVar; IAGP from OMIM; 12 more

Identifier: DOID:9007623
Synonyms: Carnitine Palmitoyltransferase II Deficiency, Adult-Onset; Carnitine Palmitoyltransferase II Deficiency, Myopathic; CARNITINE PALMITOYL TRANSFERASE II DEFICIENCY, MYOPATHIC FORM; CARNITINE PALMITOYLTRANSFERASE II DEFICIENCY, MYOPATHIC, STRESS-INDUCED; late-onset CPT2 deficiency; myopathic CPT II deficiency
Parent terms: is a carnitine palmitoyltransferase II deficiency; is a muscular disease; is a mitochondrial metabolism disease
